Organism: Homo sapiens
Source: Harmonizome dataset DISEASES Text-mining Gene-Disease Association Evidence Scores
Set type: disease
Association: gene-disease associations from automated text-mining of biomedical literature
Measurement: association by text-mining

Genes (97):
- SCN5A (sodium voltage-gated channel alpha subunit 5)
- GPD1L (glycerol-3-phosphate dehydrogenase 1 like)
- SCN3B (sodium voltage-gated channel beta subunit 3)
- KCND3 (potassium voltage-gated channel subfamily D member 3)
- RANGRF (RAN guanine nucleotide release factor)
- SCN1B (sodium voltage-gated channel beta subunit 1)
- KCNQ1 (potassium voltage-gated channel subfamily Q member 1)
- CACNA1C (calcium voltage-gated channel subunit alpha1 C)
- KCNH2 (potassium voltage-gated channel subfamily H member 2)
- SCN2B (sodium voltage-gated channel beta subunit 2)
- CACNB2 (calcium voltage-gated channel auxiliary subunit beta 2)
- CACNA2D1 (calcium voltage-gated channel auxiliary subunit alpha2delta 1)
- SCN4B (sodium voltage-gated channel beta subunit 4)
- KCNE3 (potassium voltage-gated channel subfamily E regulatory subunit 3)
- KCNE2 (potassium voltage-gated channel subfamily E regulatory subunit 2)
- NOTCH1 (notch receptor 1)
- ANK2 (ankyrin 2)
- ST20 (suppressor of tumorigenicity 20)
- NAV1 (neuron navigator 1)
- KCNE5 (potassium voltage-gated channel subfamily E regulatory subunit 5)
- KCNE1 (potassium voltage-gated channel subfamily E regulatory subunit 1)
- TRPM4 (transient receptor potential cation channel subfamily M member 4)
- PKP2 (plakophilin 2)
- ANK3 (ankyrin 3)
- RYR2 (ryanodine receptor 2)
- SCN8A (sodium voltage-gated channel alpha subunit 8)
- KCNJ2 (potassium inwardly rectifying channel subfamily J member 2)
- HCN4 (hyperpolarization activated cyclic nucleotide gated potassium channel 4)
- SCN3A (sodium voltage-gated channel alpha subunit 3)
- KCNJ8 (potassium inwardly rectifying channel subfamily J member 8)
- PRSS30P (serine protease 30, pseudogene)
- HEY2 (hes related family bHLH transcription factor with YRPW motif 2)
- FGF11 (fibroblast growth factor 11)
- XIAP (X-linked inhibitor of apoptosis)
- DPP6 (dipeptidyl peptidase like 6)
- ABCC9 (ATP binding cassette subfamily C member 9)
- TMEM43 (transmembrane protein 43)
- KCNIP2 (potassium voltage-gated channel interacting protein 2)
- SCN4A (sodium voltage-gated channel alpha subunit 4)
- IRX5 (iroquois homeobox 5)
- SCN10A (sodium voltage-gated channel alpha subunit 10)
- KCNE4 (potassium voltage-gated channel subfamily E regulatory subunit 4)
- NAV2 (neuron navigator 2)
- KCND2 (potassium voltage-gated channel subfamily D member 2)
- KCNB2 (potassium voltage-gated channel subfamily B member 2)
- CAV3 (caveolin 3)
- IRF6 (interferon regulatory factor 6)
- IRX4 (iroquois homeobox 4)
- GPD1 (glycerol-3-phosphate dehydrogenase 1)
- KCNT1 (potassium sodium-activated channel subfamily T member 1)
- FGF12 (fibroblast growth factor 12)
- SLMAP (sarcolemma associated protein)
- VDAC3 (voltage dependent anion channel 3)
- GSPT1 (G1 to S phase transition 1)
- DIS3 (DIS3 exosome endoribonuclease and 3'-5' exoribonuclease)
- IRX6 (iroquois homeobox 6)
- KCNJ5 (potassium inwardly rectifying channel subfamily J member 5)
- IRX1 (iroquois homeobox 1)
- KCNJ16 (potassium inwardly rectifying channel subfamily J member 16)
- JPH2 (junctophilin 2)
- FGF14 (fibroblast growth factor 14)
- CACNA2D2 (calcium voltage-gated channel auxiliary subunit alpha2delta 2)
- ANK1 (ankyrin 1)
- CASQ2 (calsequestrin 2)
- TPTE (transmembrane phosphatase with tensin homology)
- H1-1 (H1.1 linker histone, cluster member)
- JUP (junction plakoglobin)
- CANX (calnexin)
- PDZD2 (PDZ domain containing 2)
- KCNC1 (potassium voltage-gated channel subfamily C member 1)
- KCNJ11 (potassium inwardly rectifying channel subfamily J member 11)
- BSN (bassoon presynaptic cytomatrix protein)
- TBX2 (T-box transcription factor 2)
- PRKAG2 (protein kinase AMP-activated non-catalytic subunit gamma 2)
- DLG1 (discs large MAGUK scaffold protein 1)
- DSG2 (desmoglein 2)
- DSC2 (desmocollin 2)
- PEG10 (paternally expressed 10)
- KCNA4 (potassium voltage-gated channel subfamily A member 4)
- TNFRSF4 (TNF receptor superfamily member 4)
- TBX3 (T-box transcription factor 3)
- ITGA2 (integrin subunit alpha 2)
- TNNT2 (troponin T2, cardiac type)
- RIPK4 (receptor interacting serine/threonine kinase 4)
- NEDD4 (NEDD4 E3 ubiquitin protein ligase)
- IGLV2-8 (immunoglobulin lambda variable 2-8)
- KCNA5 (potassium voltage-gated channel subfamily A member 5)
- SCNN1A (sodium channel epithelial 1 subunit alpha)
- APLNR (apelin receptor)
- HTN3 (histatin 3)
- DSC3 (desmocollin 3)
- PDSS1 (decaprenyl diphosphate synthase subunit 1)
- MEGF6 (multiple EGF like domains 6)
- CLCN1 (chloride voltage-gated channel 1)
- ABCC8 (ATP binding cassette subfamily C member 8)
- MMD (monocyte to macrophage differentiation associated)
- WARS1 (tryptophanyl-tRNA synthetase 1)

Gene set: brugada syndrome
A heart conduction disease that is characterized by abnormal electrocardiogram (ECG) findings and an increased risk of sudden cardiac death. (Human Disease Ontology, DOID_0050451)
